# tfap2a

Organism: Homo sapiens
Source: Harmonizome dataset GeneRIF Biological Term Annotations
Set type: biological term
Association: gene-biological term associations from literature-supported statements describing functions of genes
Measurement: association by literature curation

transcription factor AP-2 alpha (activating enhancer binding protein 2 alpha). The protein encoded by this gene is a transcription factor that binds the consensus sequence 5'-GCCNNNGGC-3'. The encoded protein functions as either a homodimer or as a heterodimer with similar family members. This protein activates the transcription of some genes while inhibiting the transcription of others. Defects in this gene are a cause of branchiooculofacial syndrome (BOFS). Three transcript variants encoding different isoforms have been found for this gene.[provided by RefSeq, Dec 2009] (NCBI Entrez Gene Database, 7020)

Genes (10):
ETS1 TGFB1 TFAP2E TFAP2A SMAD2 CGB3 IRF6 NR2F2 SMAD3 IRF4
